GO term: protein localization to nucleolus
Species: Macaca mulatta
Database: Gene Ontology annotations
Description: A process in which a protein is transported to, or maintained in, a location within a nucleolus.
Identifier: GO:1902570
Synonyms: protein localisation in nucleolus; protein localisation to nucleolus; protein localization in nucleolus
Parent terms: is a protein localization to nucleus
Aspect: biological process
Evidence codes: IBA biological aspect of ancestor; IEA electronic annotation

Genes annotated directly (1):
- NOL8 (nucleolar protein 8): involved in, IBA; IEA

Genes annotated directly: involved in, IEA (10):
HEATR1 NOC4L NOP14 NOP53 RPF2 RRP7A RRS1 SOX7 UTP14A UTP25
